Compound: conteltinib
Species: Homo sapiens
Database: Probes & Drugs

Targets (4):
- ALK (ALK receptor tyrosine kinase): biochemical pActivity 8.62
- IGF1R (insulin like growth factor 1 receptor): biochemical pActivity 7.97
- PTK2B (protein tyrosine kinase 2 beta): inhibitor; biochemical pActivity 7.7
- PTK2 (protein tyrosine kinase 2): inhibitor; biochemical pActivity 7.7; drug target
